Organism: Mus musculus
Source: CellMarker 2.0
Tissue: Cochlea
Condition: normal

Marker genes (1):
- Cd8b1 (CD8 subunit beta 1): experiment (PMID 34592158)

Cell type: T cell, Cochlea
Cell Ontology: CL:0000084
Papers: A cell-type-specific atlas of the inner ear transcriptional response to acoustic trauma. Cell reports 2021 (PMID 34592158)
